Organism: Bos taurus
Source: Gene Ontology annotations
Aspect: cellular component
Evidence codes: IEA electronic annotation

Genes annotated directly (3):
- LAMA3 (laminin subunit alpha 3): part of, IEA
- LAMB3 (laminin subunit beta 3): part of, IEA
- LAMC2 (laminin subunit gamma 2): part of, IEA

GO term: laminin-332 trimer
A laminin complex composed of alpha3, beta3 and gamma2 polypeptide chains.
Identifier: GO:0005610
Synonyms: laminin-3A32 complex; laminin-5A complex
Parent terms: is a laminin trimer
